Organism: Homo sapiens
Source: Harmonizome dataset GO Biological Process Annotations
Set type: biological process
Association: gene-biological process associations from curated gene annotations
Measurement: association by literature curation

Genes (7):
- GREM2 (gremlin 2, DAN family BMP antagonist)
- FBN2 (fibrillin 2)
- FBN1 (fibrillin 1)
- CER1 (cerberus 1, DAN family BMP antagonist)
- CD46 (CD46 molecule)
- LTBP1 (latent transforming growth factor beta binding protein 1)
- DAND5 (DAN domain BMP antagonist family member 5)

Set: sequestering of extracellular ligand from receptor
The process of binding or confining an extracellular signaling ligand, such that the ligand is unable to bind to its cell surface receptor. (Gene Ontology, GO_0035581)
Link: http://amigo.geneontology.org/amigo/term/GO:0035581
